Multiple Sclerosis, Chronic Progressive
Homo sapiens, Harmonizome dataset HuGE Navigator Gene-Phenotype Associations

Set type: phenotype
Association: gene-phenotype associations by automated GWAS curation
Measurement: genetic association by text-mining

Genes (40):
IL1B CTLA4 IL7R GRN HLA-G FASLG GRIN1 MEFV HLA-DQB1 KIF1B PLAU IL1RN CNR1 TBATA SPP1 APOE CXCL10 MC1R PRNP IL18R1 GRIN2B HLA-DQA1 TNFSF10 SYN3 CASP8
HNMT TNF CX3CR1 NQO1 FAS IL10 IL4R CCR5 CHI3L1 SERPINE1 SLC11A1 HLA-DRB1 IL2 VDR DCTN1
